Organism: Rattus norvegicus
Source: Alliance of Genome Resources disease annotations
Evidence codes: IEA electronic annotation

Associated genes (1):
- Rnu12 (RNA, U12 small nuclear): implicated via orthology, IEA based on RNU12 (Hsa)

Disease: autosomal recessive spinocerebellar ataxia 33
An autosomal recessive cerebellar ataxia characterized by delayed motor development apparent in infancy, unsteady ataxic gait, intention tremor, nystagmus, and speech delay with dysarthria that has material basis in homozygous mutation in the RNU12 gene on chromosome 22q13.
Identifier: DOID:0070414
Synonyms: SCAR33
Parent terms: is a autosomal recessive cerebellar ataxia
